X-linked congenital hydrocephalus
Mus musculus, Alliance of Genome Resources disease annotations

A congenital hydrocephalus that has material basis in homozygous mutation in the L1CAM gene on chromosome Xq28. Additional features include stenosis of the aqueduct of Sylvius, adducted thumbs, spastic paraparesis and impaired intellectual development.

Identifier: DOID:0070686
Synonyms: HSAS; HSAS1; HYCX; hydrocephalus due to aqueductal stenosis; hydrocephalus due to congenital stenosis of aqueduct of sylvius; hydrocephalus, X-linked
Parent terms: is a congenital hydrocephalus; is a X-linked recessive disease
Evidence codes: IEA electronic annotation

Associated genes (1):
- L1cam (L1 cell adhesion molecule): implicated via orthology, IEA based on L1CAM (Hsa), L1cam (Rno)
